Organism: Gallus gallus
Source: miRDB v6.0
Method: targets predicted by MirTarget, scored from 50 to 100; a score above 80 is most likely real

Predicted targets, score 80 to 90 (56):
- AMER1 (APC membrane recruitment protein 1)
- ANKFY1 (ankyrin repeat and FYVE domain containing 1)
- ANKMY2 (ankyrin repeat and MYND domain containing 2)
- ARHGEF16 (Rho guanine nucleotide exchange factor 16)
- ATP5MJ (ATP synthase membrane subunit j)
- BEND6 (BEN domain containing 6)
- BIRC7 (baculoviral IAP repeat containing 7)
- C3orf18 (C3orf18 homolog)
- COL19A1 (collagen type XIX alpha 1 chain)
- CXCL21 (C-X-C motif chemokine ligand 21)
- DNM1 (dynamin 1)
- DUSP27 (dual specificity phosphatase 27 (putative))
- DVL1 (dishevelled segment polarity protein 1)
- ENC1 (ectodermal-neural cortex 1)
- FAM60A (family with sequence similarity 60 member A)
- FHOD3 (formin homology 2 domain containing 3)
- GABRA4 (gamma-aminobutyric acid type A receptor alpha4 subunit)
- GPX8 (glutathione peroxidase 8 (putative))
- GTF2I (general transcription factor IIi)
- KCNK16 (potassium two pore domain channel subfamily K member 16)
- KCTD5 (potassium channel tetramerization domain containing 5)
- KIAA1549 (KIAA1549)
- LOC424740 (uncharacterized LOC424740)
- LOC769317 (olfactory receptor 52R1-like)
- MFSD11 (major facilitator superfamily domain containing 11)
- MTX3 (metaxin 3)
- NFATC3 (nuclear factor of activated T-cells 3)
- NOX4 (NADPH oxidase 4)
- PI4K2B (phosphatidylinositol 4-kinase type 2 beta)
- PITPNM3 (PITPNM family member 3)
- POU2F1 (POU class 2 homeobox 1)
- PRC1 (protein regulator of cytokinesis 1)
- PRPF38B (pre-mRNA processing factor 38B)
- PRTG (protogenin)
- RAP1B (RAP1B, member of RAS oncogene family)
- RAPGEF4 (Rap guanine nucleotide exchange factor 4)
- RASA3 (RAS p21 protein activator 3)
- RB1CC1 (RB1 inducible coiled-coil 1)
- RYK (receptor-like tyrosine kinase)
- SETD6 (SET domain containing 6)
- SF3B4 (splicing factor 3b subunit 4)
- SH2B1 (SH2B adaptor protein 1)
- SLC35D2 (solute carrier family 35 member D2)
- SLC7A11 (solute carrier family 7 member 11)
- STAR (steroidogenic acute regulatory protein)
- TAF5L (TATA-box binding protein associated factor 5 like)
- TBC1D1 (TBC1 domain family member 1)
- TFCP2L1 (transcription factor CP2 like 1)
- TMEM184A (transmembrane protein 184A)
- TSHZ2 (teashirt zinc finger homeobox 2)
- USP28 (ubiquitin specific peptidase 28)
- USP7 (ubiquitin specific peptidase 7)
- VMO1 (vitelline membrane outer layer 1 homolog)
- WNT8A (Wnt family member 8A)
- YAE1D1 (Yae1 domain containing 1)
- YWHAG (tyrosine 3-monooxygenase/tryptophan 5-monooxygenase activation protein gamma)

Predicted targets, score 90 to 100 (14):
- RASSF3 (Ras association domain family member 3)
- MVB12B (multivesicular body subunit 12B)
- BMPR1A (bone morphogenetic protein receptor type 1A)
- VPS36 (vacuolar protein sorting 36 homolog)
- MBTPS2 (membrane bound transcription factor peptidase, site 2)
- SPTAN1 (spectrin alpha, non-erythrocytic 1)
- PTER (phosphotriesterase related)
- ZBTB49 (zinc finger and BTB domain containing 49)
- MGAT3 (beta-1,4-mannosyl-glycoprotein 4-beta-N-acetylglucosaminyltransferase)
- EHF (ETS homologous factor)
- NEXMIF (neurite extension and migration factor)
- SLC39A9 (solute carrier family 39 member 9)
- RBM24 (RNA binding motif protein 24)
- STRBP (spermatid perinuclear RNA binding protein)

Transcript models since retired from RefSeq, score 80 or more (55):
- XM_003641125
- XM_004935372
- XM_004940450
- XM_004940780
- XM_004945071
- XM_015272706
- XM_015273878
- XM_015276923
- XM_015277072
- XM_015277314
- XM_015277315
- XM_015277316
- XM_015278204
- XM_015278293
- XM_015279282
- XM_015279283
- XM_015279284
- XM_015279285
- XM_015279286
- XM_015279287
- XM_015279288
- XM_015279290
- XM_015279292
- XM_015279293
- XM_015279294
- XM_015279419
- XM_015279420
- XM_015280205
- XM_015281439
- XM_015281440
- XM_015281996
- XM_015282688
- XM_015283899
- XM_015284806
- XM_015284891
- XM_015284892
- XM_015285179
- XM_015285185
- XM_015285194
- XM_015285814
- XM_015288706
- XM_015289611
- XM_015290375
- XM_015291385
- XM_015292778
- XM_015294033
- XM_015295291
- XM_015295952
- XM_015295955
- XM_015296004
- XM_015296643
- XM_015297091
- XM_015302302
- XM_015302343
- XM_420577

microRNA: gga-miR-6597-3p
